Organism: Homo sapiens
Source: Alliance of Genome Resources disease annotations
Evidence codes: IAGP association of genotype and phenotype; IEA electronic annotation

Associated genes (2):
- IFITM5 (interferon induced transmembrane protein 5): implicated, IAGP | implicated via orthology, IEA based on Ifitm5 (Mmu)
- SUCO (SUN domain containing ossification factor): implicated via orthology, IEA based on Suco (Mmu)

Disease: osteogenesis imperfecta type 5
An osteogenesis imperfecta that has material basis in mutation in the IFITM5 gene on chromosome 11p15.
Identifier: DOID:0110344
Synonyms: IFITM5-RELATED CONDITION; OI5; OI, TYPE V; osteogenesis imperfecta type V
Parent terms: is a autosomal dominant disease; is a osteogenesis imperfecta
